# Pneumonia due to methicillin resistant Staphylococcus aureus

Organism: Homo sapiens
Source: DisGeNET, all sources
Class: Disease or Syndrome

Score below 0.1, mostly text-mined (15):
- SLC9A6 (solute carrier family 9 member A6)
- CEL (carboxyl ester lipase)
- CTAA1 (cataract, anterior polar 1)
- IL16 (interleukin 16)
- LNPEP (leucyl and cystinyl aminopeptidase)
- SERPINB6 (serpin family B member 6)
- TNFRSF1A (TNF receptor superfamily member 1A)
- HACD1 (3-hydroxyacyl-CoA dehydratase 1)
- CAP1 (cyclase associated actin cytoskeleton regulatory protein 1)
- SORBS1 (sorbin and SH3 domain containing 1)
- SLC27A5 (solute carrier family 27 member 5)
- BRD4 (bromodomain containing 4)
- ICOS (inducible T cell costimulator)
- PARP9 (poly(ADP-ribose) polymerase family member 9)
- BTBD8 (BTB domain containing 8)

UMLS: C1142536
